# exocyst

Organism: Gallus gallus
Source: Gene Ontology annotations
Aspect: cellular component
Evidence codes: IBA biological aspect of ancestor; IEA electronic annotation; ISS sequence or structural similarity

A vesicle tethering complex peripherally associated with the plasma membrane that determines where vesicles dock and fuse. At least eight complex components are conserved between yeast and mammals.

Genes annotated directly (5):
- EXOC5 (exocyst complex component 5): part of, IBA
- EXOC6 (exocyst complex component 6): part of, IBA; IEA
- EXOC6B (exocyst complex component 6B): part of, IBA; IEA
- RAB10 (RAB10, member RAS oncogene family): colocalizes with, ISS
- SH3BP1 (SH3 domain binding protein 1): colocalizes with, IEA

Genes annotated directly: part of, IEA; IBA (11):
EXOC1, EXOC2, EXOC3, EXOC3L, EXOC3L1, EXOC3L4, EXOC4, EXOC7, EXOC8, LOC422308, TNFAIP2

Identifier: GO:0000145
Synonyms: exocyst complex; Sec6/8 complex
Parent terms: is a vesicle tethering complex; part of cell cortex
